# response to hydroperoxide

Organism: Homo sapiens
Source: Harmonizome dataset GO Biological Process Annotations 2023
Set type: biological process
Association: gene-biological process associations from curated gene annotations
Measurement: association by literature curation

Any process that results in a change in state or activity of a cell or an organism (in terms of movement, secretion, enzyme production, gene expression, etc.) as a result of a hydroperoxide stimulus. Hydroperoxides are monosubstitution products of hydrogen peroxide, HOOH. (Gene Ontology, GO_0033194)

Genes (8):
- PRKCD (protein kinase C delta)
- PSG1 (pregnancy specific beta-1-glycoprotein 1)
- PRKD1 (protein kinase D1)
- RNF112 (ring finger protein 112)
- GPX3 (glutathione peroxidase 3)
- XRCC1 (X-ray repair cross complementing 1)
- APOA4 (apolipoprotein A4)
- DAPK1 (death associated protein kinase 1)

Link: http://amigo.geneontology.org/amigo/term/GO_0033194
